Organism: Rattus norvegicus
Source: Gene Ontology annotations
Aspect: biological process
Evidence codes: ISO sequence orthology

Genes annotated directly (1):
- Whr1 (winged helix repair factor 1): involved in, ISO

GO term: positive regulation of single strand break repair
Any process that activates or increases the frequency, rate or extent of single strand break repair.
Identifier: GO:1903518
Synonyms: up regulation of single strand break repair; up-regulation of single strand break repair; upregulation of single strand break repair
Parent terms: is a positive regulation of DNA repair; is a regulation of single strand break repair
Regulates: positively regulates single strand break repair
